# fructose-1-phosphatase activity

Organism: Sus scrofa
Source: Gene Ontology annotations
Aspect: molecular function
Evidence codes: IEA electronic annotation; ISS sequence or structural similarity

Catalysis of the reaction: beta-D-fructose 1-phosphate + H2O = D-fructose + phosphate.

Genes annotated directly (3):
- IMPA2 (inositol monophosphatase 2): enables, IEA
- IMPA1 (inositol monophosphatase 1): enables, IEA; ISS
- DCPH1 (damage control phosphatase 1): enables, IEA

Identifier: GO:0103026
Parent terms: is a phosphatase activity
